Relations of Homo sapiens ATP2A3 in MSigDB transcription factor motif sets, through Pathway Commons

ATP2A3 has its expression controlled by ATP12A; ELF1; ETS2; FOXA2; FOXJ2; GATA1; GATA6; HOXA4; MAFG; MAZ; MEF2A; NF1; NFE2L1; NFIL3; SPI1; TEF; TFCP2.